# ZNF568 (zinc finger protein 568)

Organism: Homo sapiens
Source: ChEA3 tissue library, upper GI
Content: genes co-expressed with the factor in samples of this tissue

Co-expressed genes (300):
MAGI2, RPS28, MAN1C1, HMGB1P31, FRMPD3, RP11-457M11.6, TCAF2, RP11-805L22.2, RPS29, RP3-384D21.2, BMS1P13, HAVCR2, ZNF713, GAL3ST3, RP11-286N22.8, ARHGAP28, TM2D3, SLC12A9, RPL34, MTIF3, ZNF774, ZNF716, RYBP, CKS1BP7, SV2B,
RAB2A, RP11-111M22.2, ESYT3, TMEM192, CTC-329H14.1, TSPAN10, SLITRK5, SRFBP1, HABP4, SAMD11, ZNF273, GPX8, FLVCR1, ERGIC2, RPL21P127, BRDT, RPS6P16, FRG2, AGO3, ZMYM6, RP3-375P9.2, ASB4, TPRKB, RP11-231N9.1, CA5B,
HHIP, HUNK, SLF2, RGS10, ZNF793, CTRL, CATSPERG, TNFRSF9, CLN3, MTRNR2L12, NANOG, GYG2P1, SULT2A1, DOCK8-AS1, SCNM1, RP11-79E3.1, HDIP1, PCDHA4, TRMT112, RP11-824M15.3, LRRC9, LAYN, CNTROB, HCAR1, CENATAC,
GNPTG, TCF23, ZNF644, RP11-307A17.2, NSMCE3, AL353898.1, MGAT4C, TRIM72, RP1-303A1.1, SMIM11B, RP11-5P22.1, AC027612.6, OR11A1, RP1-101G11.2, AC130464.1, RP4-764D2.1, CYSLTR1, SLC13A4, NACA4P, AC005014.5, RP11-299J3.6, KBTBD6, FOXL2NB, RP11-435I10.4, SUGT1P2,
CACNB4, RPL11, DAPK2, ZNF382, SLC14A2, C11orf58, ZCCHC9, HGF, RP5-961K14.2, COLEC10, ITK, UBL7, RP11-7G12.1, RLIMP1, SLC11A1, SPP2, NSUN6, KMT2E, MAPK7, RPS15AP5, AC016712.2, FAM221A, CA5A, RPAP2, RPS2P7,
FTO, AL645728.1, GADL1, SEC14L6, LYRM4, HDAC9, CEBPZ, TTLL3, RP11-270M14.1, PHF21B, TPTE2P2, ACSM2A, ZNF766, AASDHPPT, OLA1P2, TMEM258, TEN1-CDK3, MRPL11, FZD3, RP11-715J22.1, LINC02210, LINC02898, ANKS1B, OPHN1, IGHVII-30-43,
RPS27, CCDC122, ACSS3, WDPCP, RPS25, SLC27A5, PRSS37, RPL27A, ARSG, ZNF639, ZNF678, RENBP, TMEM236, RPS13, ZKSCAN3, FGF22, RPL35A, PARP15, OLA1P3, CERS5, MCF2L2, MAMSTR, SRRM1P2, TWIST2, CPAMD8,
MCOLN2, MSS51, ATOX1, COX7B2, RPS16, IFFO1, ATP6V0D2, GRAMD4P3, RP11-566K19.12, SMCO4, WDR31, ZNF383, TMEM242, MARK2P11, PCDHGA6, PKNOX1, BEST3, MORN4, NAV3, NLRP8, PPP4R1L, CDH6, RP11-15J10.8, RP11-477G18.1, MISO1,
USHBP1, ZNF224, KYNU, HTN1, COL11A1, GPALPP1, TNFRSF13C, NR2F1, RPL19, GSTK1, TENT5A, RGPD5, RPL37, HINFP, TCTN1, FOXF1, ATP5MJ, OTUD5, RPL31P35, MMACHC, CLN5, RP4-799G3.1, COA1, HELB, ARHGEF9,
CACNG8, PAAF1, SHISA9, POLR2E, CUL5, MOCS1, GTF2IP7, TRIM73, RPAIN, PABIR1, FGF5, HIC1, CSTPP1, SGCE, ZCCHC8, SRP14, ZSCAN30, PCMTD1, GMEB1, ACSL6, GOLGA6L4, PTCD1, AC108059.2, GPR137C, FOXP3,
ARHGAP22, NOVA1, IGDCC4, MECR, IGLJCOR18, GOLGA8IP, GUSBP5, RPL6P7, RPS6KA5, FAM153B, SDCCAG8, SPDYA, PDE1A, RPS18P13, XKR7, RPL5P17, RPS12, PRSS55, GALC, ZNF788P, SERTM1, RP4-552O12.1, DACT3, REXO1L1P, MAB21L3,
RPL17P44, TBC1D3I, FSIP2, SGK3, RP11-568J23.1, MTND6P16, ABHD1, MCMDC2, PCDHGA5, RPS27A, MARCKS, CFAP69, STAG3L2, COMMD3, RPS23P7, AC008759.1, GRK4, TTC7B, GATAD1, PUS7L, PPHLN1, PSMD9, HLA-DQA1, TRIM69, LCN15
